Organism: Caenorhabditis elegans
Source: WormBase anatomy annotations

Genes expressed here (1):
- plx-2 (Plexin-2): WBPaper00040551

Structure: P3/4R
Postembryonic blast cells for ventral cord motorneurons, ventral hypodermis, vulva, male preanal ganglion; ventral hypodermis in L1
Identifier: WBbt:0004417
Parent terms: is a ventral cord blast cell
